single-stranded DNA helicase activity
Sus scrofa, Gene Ontology annotations

Catalysis of the reaction: ATP + H2O = ADP + phosphate, in the presence of single-stranded DNA; drives the unwinding of a DNA helix.

Identifier: GO:0017116
Synonyms: single-stranded DNA-dependent ATP-dependent DNA helicase activity; single-stranded DNA-dependent ATPase activity; ssDNA-dependent ATP-dependent DNA helicase activity; ssDNA-dependent ATPase activity
Parent terms: is a DNA helicase activity
Child terms with annotated genes: single-stranded 3'-5' DNA helicase activity (2)
Aspect: molecular function
Evidence codes: IBA biological aspect of ancestor; IEA electronic annotation

Genes annotated directly (7):
- CHTF18 (chromosome transmission fidelity factor 18): contributes to, IBA; IEA
- DNA2 (DNA replication helicase/nuclease 2): enables, IEA
- HELB (DNA helicase B): enables, IBA; IEA
- HELQ (helicase, POLQ like): enables, IBA
- PIF1 (PIF1 5'-to-3' DNA helicase): enables, IEA
- POLQ (DNA polymerase theta): enables, IEA
- WRNIP1 (WRN helicase interacting protein 1): enables, IBA

Genes annotated directly: contributes to, IBA (4):
MCM3, MCM5, MCM7, MCM8

Genes annotated directly: contributes to, IEA (4):
RFC2, RFC3, RFC4, DSCC1

Further genes annotated to more specific terms (1):
- DHX9 (DExH-box helicase 9)
